autosomal dominant intellectual developmental disorder 43
Homo sapiens, DISEASES (Jensen lab), knowledge channel; confidence from 1 to 5

An autosomal dominant intellectual developmental disorder characterized by delayed psychomotor development with impaired intellectual development and poor speech, hypotonia, and nonspecific dysmorphic features that has material basis in an autosomal dominant mutation of the HIVEP2 gene on chromosome 6q24.2.

Identifier: DOID:0070073
Synonyms: autosomal dominant mental retardation 43; autosomal dominant non-syndromic intellectual disability 43; intellectual disability, autosomal dominant 43; MRD43
Parent terms: is a autosomal dominant intellectual developmental disorder

Genes annotated directly (1):
- HIVEP2 (HIVEP zinc finger 2): confidence 5, MedlinePlus
